chloride channel regulator activity
Homo sapiens, Gene Ontology annotations

Binds to and modulates the activity of a chloride channel.

Identifier: GO:0017081
Parent terms: is a ion channel regulator activity
Child terms with annotated genes: chloride channel inhibitor activity (2)
Aspect: molecular function
Evidence codes: IBA biological aspect of ancestor; IDA direct assay; IEA electronic annotation; IMP mutant phenotype; TAS traceable author statement

Genes annotated directly (7):
- BSND (barttin CLCNK type accessory subunit beta): enables, IDA PMID:12111250; IMP PMID:18776122; IBA; IEA
- CFTR (CF transmembrane conductance regulator): enables, TAS
- CHRNA7 (cholinergic receptor nicotinic alpha 7 subunit): enables, IDA PMID:8145738
- CLCN2 (chloride voltage-gated channel 2): enables, IMP (has input CLCN2) PMID:38345841
- NHERF1 (NHERF family PDZ scaffold protein 1): enables, IDA PMID:12881487
- SGK1 (serum/glucocorticoid regulated kinase 1): enables, TAS PMID:20530112
- SGK3 (serum/glucocorticoid regulated kinase family member 3): enables, TAS PMID:16460280

Further genes annotated to more specific terms (1):
- ANO9 (anoctamin 9)
